GOBP_HEPATOCYTE_PROLIFERATION
Homo sapiens, MSigDB 2026.2.Hs, GO biological process

hepatocyte proliferation

Exact source: GO:0072574

Members (15):
- CEACAM1 (CEA cell adhesion molecule 1)
- CEBPB (CCAAT enhancer binding protein beta)
- CFLAR (CASP8 and FADD like apoptosis regulator)
- FBXW7 (F-box and WD repeat domain containing 7)
- FGL1 (fibrinogen like 1)
- HPN (hepsin)
- IL6 (interleukin 6)
- MDK (midkine)
- PTN (pleiotrophin)
- RPS6KA1 (ribosomal protein S6 kinase A1)
- RTN4 (reticulon 4)
- TGFA (transforming growth factor alpha)
- TNF (tumor necrosis factor)
- TNFAIP3 (TNF alpha induced protein 3)
- XBP1 (X-box binding protein 1)
